interleukin-13 receptor binding
Homo sapiens, Gene Ontology annotations

Binding to an interleukin-13 receptor.

Identifier: GO:0005144
Parent terms: is a cytokine receptor binding
Aspect: molecular function
Evidence codes: IBA biological aspect of ancestor; IEA electronic annotation

Genes annotated directly (1):
- IL13 (interleukin 13): enables, IBA; IEA
